Disease: childhood electroclinical syndrome
Species: Danio rerio
Database: Alliance of Genome Resources disease annotations
Description: An electroclinical syndrome with onset in childhood between one and 12 years of age.
Identifier: DOID:0050704
Parent terms: is a absence epilepsy
Child terms with annotated genes: Lennox-Gastaut syndrome (1); childhood absence epilepsy (20); benign epilepsy with centrotemporal spikes (1)
Evidence codes: IEA electronic annotation

Associated genes (2):
- cacna1aa (calcium voltage-gated channel subunit alpha1 Aa): implicated via orthology, IEA based on Cacna1a (Mmu)
- cacna1ab (calcium voltage-gated channel subunit alpha1 Ab): implicated via orthology, IEA based on Cacna1a (Mmu)

Further genes annotated to more specific terms (19):
- cacna1ha (calcium voltage-gated channel subunit alpha1 Ha)
- cacna1hb (calcium voltage-gated channel subunit alpha1 Hb)
- cacng2a (calcium voltage-gated channel auxiliary subunit gamma 2a)
- cacng3a (calcium voltage-gated channel auxiliary subunit gamma 3a)
- cacng3b (calcium voltage-gated channel auxiliary subunit gamma 3b)
- gabra1 (gamma-aminobutyric acid type A receptor subunit alpha1)
- gabrb3 (gamma-aminobutyric acid type A receptor subunit beta3)
- gabrg2 (gamma-aminobutyric acid type A receptor subunit gamma2)
- glud1a (glutamate dehydrogenase 1a)
- glud1b (glutamate dehydrogenase 1b)
- grik1a (glutamate ionotropic receptor kainate type subunit 1a)
- grik1b (glutamate ionotropic receptor kainate type subunit 1b)
- htr7a (5-hydroxytryptamine receptor 7a)
- lgi1a (leucine rich glioma inactivated 1a)
- lgi1b (leucine rich glioma inactivated 1b)
- mmp9 (matrix metallopeptidase 9)
- slc2a1a (solute carrier family 2 member 1a)
- slc2a1b (solute carrier family 2 member 1b)
- tbc1d24 (TBC1 domain family, member 24)
